Organism: Saccharomyces cerevisiae S288C
Source: Alliance of Genome Resources disease annotations
Evidence codes: IEA electronic annotation

Associated genes (2):
- HHT1 (histone H3): implicated via orthology, IEA based on H3-3A (Hsa)
- HHT2 (histone H3): implicated via orthology, IEA based on H3-3A (Hsa)

Disease: Bryant-Li-Bhoj neurodevelopmental syndrome 1
A Bryant-Li-Bhoj neurodevelopmental syndrome that is characterized predominantly by moderate to severe global developmental delay with impaired intellectual development, poor or absent speech, and delayed motor milestones and that has material basis in heterozygous mutation in the H3F3A gene on chromosome 1q42.
Identifier: DOID:0051011
Synonyms: BRYLIB1
Parent terms: is a Bryant-Li-Bhoj neurodevelopmental syndrome
